Organism: Mus musculus
Source: Mouse Genome Informatics, Mammalian Phenotype annotations of single-gene genotypes

Genes whose perturbation gives this phenotype (1):
- Dspp (dentin sialophosphoprotein): Dspp<tm1Kul>/Dspp<tm1Kul> PMID:16937369

Further genes annotated to more specific terms (1):
Arhgap35

Phenotype: abnormal nephron morphogenesis
any anomaly in the process in which the nephron is generated and organized; the nephron is the filtering unit of the kidney that includes the renal corpuscle, proximal and distal convoluted tubules, and loop of Henle
Identifier: MP:0012024
Parent terms: is a abnormal nephron morphology
Child terms with annotated genes: abnormal S-shaped body morphology (2)
